GO term: mismatch repair
Species: Candida dubliniensis CD36
Database: Gene Ontology annotations
Description: A system for the correction of errors in which an incorrect base, which cannot form hydrogen bonds with the corresponding base in the parent strand, is incorporated into the daughter strand. The mismatch repair system promotes genomic fidelity by repairing base-base mismatches, insertion-deletion loops and heterologies generated during DNA replication and recombination.
Identifier: GO:0006298
Synonyms: MMR
Parent terms: is a DNA repair
Child terms with annotated genes: mismatch repair involved in maintenance of fidelity involved in DNA-dependent DNA replication (1)
Aspect: biological process
Evidence codes: IEA electronic annotation

Genes annotated directly: acts upstream of or within, IEA (5):
- CD36_28600 (uncharacterized protein)
- CD36_28780 (DNA 5'-adenosine monophosphate hydrolase)
- CD36_42680 (MutS family protein)
- CD36_87540 (uncharacterized protein)
- MSH4 (MutS family protein)

Further genes annotated to more specific terms (1):
- RNH35 (ribonuclease H2 catalytic subunit)
